Sepsis
Homo sapiens, miEAA, HMDD precursor

microRNAs (41):
hsa-mir-22, hsa-mir-124-1, hsa-mir-483, hsa-mir-297, hsa-mir-718, hsa-mir-146a, hsa-mir-195, hsa-mir-21, hsa-mir-193a, hsa-mir-124-2, hsa-mir-34a, hsa-mir-182, hsa-mir-499a, hsa-mir-874, hsa-mir-335, hsa-mir-210, hsa-mir-16-1, hsa-mir-486-1, hsa-mir-23a, hsa-mir-150, hsa-mir-155, hsa-mir-15a, hsa-mir-574, hsa-mir-16-2, hsa-mir-4772,
hsa-mir-145, hsa-mir-132, hsa-mir-223, hsa-mir-214, hsa-mir-342, hsa-mir-30a, hsa-mir-31, hsa-mir-19a, hsa-mir-375, hsa-mir-27a, hsa-mir-23b, hsa-mir-122, hsa-mir-30e, hsa-mir-143, hsa-mir-146b, hsa-mir-126
